Compounds and their targets, Probes & Drugs
Organism: Homo sapiens

ATE: NR1I3 (biochemical pActivity 5.92)
WAY-299717: NR1I3 (biochemical pActivity 6.21)
S 07662: NR1I3 (biochemical pActivity 6.58)
CINPA 1: NR1I3 (biochemical pActivity 6.59; cellular pActivity 6.16)
WAY-311253-A: NR1I3 (biochemical pActivity 6.63)
DL5050: NR1I3 (cellular pActivity 6.43); NR1I2 (cellular pActivity 5.23)
HS-276: NR2C2 (biochemical pActivity 8.6); IRAK4 (biochemical pActivity 5.6)
compound 10 [PMID: 34989568]: NR2E1 (agonist; biochemical pActivity 5.72; cellular pActivity 6.38)
TLX agonist 1: NR2E1 (biochemical pActivity 10.17; cellular pActivity 6.0)
NSI-189: NR2E1 (biochemical pActivity 10.44)
CD1530: NR2E1 (biochemical pActivity 6.7)
NR2E3 agonist 1: NR2E3 (biochemical pActivity 6.85; cellular pActivity 7.46)
Actiphenol: NR2F2 (cellular pActivity 5.0)
ML177 Analog: NR2F2 (cellular pActivity 5.2)
PD230326: NR2F2 (cellular pActivity 5.36); GALR3 (cellular pActivity 5.69)
ML116 Analog: NR2F2 (cellular pActivity 5.38)
ML116 Analog: NR2F2 (cellular pActivity 5.75)
Loteprednol: NR3C1 (agonist)
RU28362: NR3C1 (agonist)
clobetasone: NR3C1 (agonist)
Clocortolone: NR3C1 (agonist); PLA2G1B (inducer)
DIFLORASONE: NR3C1 (agonist); PLA2G1B (inhibitor)
ALCLOMETASONE: NR3C1 (agonist); SERPINA6 (binding agent)
velsecorat: NR3C1 (agonist, modulator; biochemical pActivity 9.05; drug target)
MEPREDNISONE: NR3C1 (agonist, modulator; drug target)
METHYLPREDNISOLONE HEMISUCCINATE: NR3C1 (agonist; biochemical pActivity 6.17; drug target)
DEFLAZACORT: NR3C1 (agonist; biochemical pActivity 6.18; drug target); PGR (biochemical pActivity 5.43)
LEO 134310: NR3C1 (agonist; biochemical pActivity 7.85)
CpdA (parent molecule): NR3C1 (agonist; biochemical pActivity 8.19)
GSK866: NR3C1 (agonist; biochemical pActivity 8.5; cellular pActivity 8.7)
AZD2906: NR3C1 (agonist; biochemical pActivity 8.89; cellular pActivity 9.4)
compound 17 [PMID: 29741897]: NR3C1 (agonist; biochemical pActivity 9.12; cellular pActivity 8.93); NR3C2 (cellular pActivity 8.6)
C108297: NR3C1 (agonist; biochemical pActivity 9.15; cellular pActivity 9.22)
HYDROCORTAMATE: NR3C1 (agonist; drug target)
FLUOROMETHOLONE ACETATE: NR3C1 (agonist; drug target)
TRIAMCINOLONE HEXACETONIDE: NR3C1 (agonist; drug target)
PARAMETHASONE ACETATE: NR3C1 (agonist; drug target)
FLUPREDNISOLONE: NR3C1 (agonist; drug target)
HYDROCORTISONE CYPIONATE: NR3C1 (agonist; drug target)
BETAMETHASONE BENZOATE: NR3C1 (agonist; drug target)
